GOMF_LYASE_ACTIVITY
Mus musculus, MSigDB 2026.2.Mm, GO molecular function

lyase activity

Exact source: GO:0016829

Members (192):
4931406C07Rik, Acmsd, Aco1, Aco2, Acod1, Adcy1, Adcy10, Adcy2, Adcy3, Adcy4, Adcy5, Adcy6, Adcy7, Adcy8, Adcy9, Adsl, Alad, Aldoa, Aldoart2, Aldob, Aldoc, Alkbh1, Alox15, Alox5ap, Aloxe3,
Amd1, Amd2, Apip, Armt1, Asl, Auh, Azin1, Car1, Car10, Car11, Car12, Car13, Car14, Car15, Car2, Car3, Car4, Car5a, Car5b, Car6, Car7, Car8, Car9, Cbs, Cd38,
Cdyl, Cenpv, Chac1, Chac2, Clybl, Coq4, Csad, Cth, Cyp1a1, Cyp1a2, Cyp1b1, Cyp2s1, Ddc, Ddt, Dera, Dglucy, Ear14, Echdc1, Echdc2, Echdc3, Echs1, Ehhadh, Eno1, Eno2, Eno3,
Eno4, Etnppl, Fahd1, Fasn, Fech, Fh1, Ftcd, Gad1, Gad2, Gadl1, Gatd1, Ggact, Ggct, Ggcx, Gldc, Glo1, Gmds, Got1, Gstm4, Gucy1a1, Gucy1a2, Gucy1b1, Gucy1b2, Gucy2c, Gucy2d,
Gucy2e, Gucy2f, Gucy2g, Hacd1, Hacd2, Hacd3, Hacd4, Hacl1, Hadha, Hal, Hccs, Hdc, Hmbs, Hmces, Hmga1, Hmga2, Hmgb1, Hmgcl, Hmgcll1, Hoga1, Hsd17b4, Ireb2, Kyat1, Kyat3, L3hypdh,
Ltc4s, Me1, Me2, Me3, Mgst2, Mgst3, Mlycd, Mocos, Mocs1, Mvd, Naxd, Neil1, Neil2, Neil3, Npl, Npr1, Npr2, Nthl1, Odc1, Ogg1, Paics, Pam, Park7, Pcbd1, Pcbd2,
Pck1, Pck2, Pdxdc1, Phykpl, Pisd, Polb, Polg, Poll, Polq, Ppcdc, Ptges2, Ptgis, Ptprz1, Pts, Rnase1, Rnase2b, Rnaset2a, Rnaset2b, Rps3, Scly, Sds, Sdsl, Sgpl1, Shmt1, Shmt2,
Srr, Tbxas1, Tgds, Tha1, Tkfc, Tpi1, Tsen2, Tsen34, Tyw1, Umps, Urad, Uroc1, Urod, Uros, Uxs1, Xrcc5, Xrcc6
